Organism: Homo sapiens
Source: DisGeNET, curated associations
Class: Neoplastic Process

Associated genes (54):
- TP53 (tumor protein p53): score 0.55; CTD; 1 papers
- PTGS2 (prostaglandin-endoperoxide synthase 2): score 0.52; CTD; 1 papers
- HRAS (HRas proto-oncogene, GTPase): score 0.50; CTD; 1 papers
- CDKN2A (cyclin dependent kinase inhibitor 2A): score 0.34; CTD; 1 papers
- MGMT (O-6-methylguanine-DNA methyltransferase): score 0.32; CTD; 1 papers
- SFN (stratifin): score 0.31; CTD; 1 papers
- KRAS (KRas proto-oncogene, GTPase): score 0.31; CTD; 1 papers
- SOD2 (superoxide dismutase 2): score 0.31; CTD; 2 papers
- ADH1B (alcohol dehydrogenase 1B (class I), beta polypeptide): score 0.30; CTD; 1 papers
- ADH1C (alcohol dehydrogenase 1C (class I), gamma polypeptide): score 0.30; CTD; 1 papers
- ADH7 (alcohol dehydrogenase 7 (class IV), mu or sigma polypeptide): score 0.30; CTD; 1 papers
- ANXA1 (annexin A1): score 0.30; CTD; 1 papers
- ANXA2 (annexin A2): score 0.30; CTD; 1 papers
- ANXA5 (annexin A5): score 0.30; CTD; 1 papers
- ATP7B (ATPase copper transporting beta): score 0.30; CTD; 1 papers
- CRYAB (crystallin alpha B): score 0.30; CTD; 1 papers
- CYP1B1 (cytochrome P450 family 1 subfamily B member 1): score 0.30; CTD; 1 papers
- DSPP (dentin sialophosphoprotein): score 0.30; CTD; 1 papers
- ENO1 (enolase 1): score 0.30; CTD; 1 papers
- FGA (fibrinogen alpha chain): score 0.30; CTD; 1 papers
- GAPDH (glyceraldehyde-3-phosphate dehydrogenase): score 0.30; CTD; 1 papers
- HMGCS2 (3-hydroxy-3-methylglutaryl-CoA synthase 2): score 0.30; CTD; 1 papers
- HOXA5 (homeobox A5): score 0.30; CTD; 1 papers
- HOXD10 (homeobox D10): score 0.30; CTD; 1 papers
- HOXD11 (homeobox D11): score 0.30; CTD; 1 papers
- HSPA8 (heat shock protein family A (Hsp70) member 8): score 0.30; CTD; 1 papers
- HSPB1 (heat shock protein family B (small) member 1): score 0.30; CTD; 1 papers
- ICAM1 (intercellular adhesion molecule 1): score 0.30; CTD; 1 papers
- IL18 (interleukin 18): score 0.30; CTD; 1 papers
- KRT6B (keratin 6B): score 0.30; CTD; 1 papers
- LGALS7 (galectin 7): score 0.30; CTD; 1 papers
- MT1A (metallothionein 1A): score 0.30; CTD; 1 papers
- PGAM1 (phosphoglycerate mutase 1): score 0.30; CTD; 1 papers
- PIK3CA (phosphatidylinositol-4,5-bisphosphate 3-kinase catalytic subunit alpha): score 0.30; CTD; 1 papers
- PPIA (peptidylprolyl isomerase A): score 0.30; CTD; 1 papers
- PTK2 (protein tyrosine kinase 2): score 0.30; CTD; 1 papers
- SERPINB3 (serpin family B member 3): score 0.30; CTD; 1 papers
- CCL2 (C-C motif chemokine ligand 2): score 0.30; CTD; 1 papers
- TIAM1 (TIAM Rac1 associated GEF 1): score 0.30; CTD; 1 papers
- TPI1 (triosephosphate isomerase 1): score 0.30; CTD; 1 papers
- TSC1 (TSC complex subunit 1): score 0.30; CTD; 1 papers
- TSC2 (TSC complex subunit 2): score 0.30; CTD; 1 papers
- UMPS (uridine monophosphate synthetase): score 0.30; CTD; 1 papers
- VDAC2 (voltage dependent anion channel 2): score 0.30; CTD; 1 papers
- NAMPT (nicotinamide phosphoribosyltransferase): score 0.30; CTD; 1 papers
- LAMC3 (laminin subunit gamma 3): score 0.30; CTD; 1 papers
- NDRG1 (N-myc downstream regulated 1): score 0.30; CTD; 1 papers
- RACK1 (receptor for activated C kinase 1): score 0.30; CTD; 1 papers
- GPN1 (GPN-loop GTPase 1): score 0.30; CTD; 1 papers
- SIRT3 (sirtuin 3): score 0.30; CTD; 1 papers
- MRPL13 (mitochondrial ribosomal protein L13): score 0.30; CTD; 1 papers
- PRTFDC1 (phosphoribosyl transferase domain containing 1): score 0.30; CTD; 1 papers
- CLPTM1L (CLPTM1 like): score 0.30; CTD; 1 papers
- CDKN2B-AS1 (CDKN2B and CDKN2A antisense cis and trans regulatory RNA 1): score 0.30; CTD; 1 papers

Disease: Mouth Neoplasms
UMLS: C0026640
